PD181420
Homo sapiens, Probes & Drugs

Targets (4):
- CYP19A1 (cytochrome P450 family 19 subfamily A member 1): biochemical pActivity 5.06
- CYP11B1 (cytochrome P450 family 11 subfamily B member 1): biochemical pActivity 5.0
- SMN1 (survival of motor neuron 1, telomeric): biochemical pActivity 4.8
- TBXAS1 (thromboxane A synthase 1): biochemical pActivity 7.6
